Transcription factor: CENPA (centromere protein A) (part 3 of 3)
Species: Homo sapiens
Database: TFLink, small- and large-scale evidence

Targets, continued:
RAB4A, RAB4B, RAB5A, RAB5B, RAB5C, RAB5IF, RAB6A, RAB7A, RAB8A, RAB9A, RABAC1, RABEP2, RABGAP1, RABGAP1L, RABGEF1, RABGGTA, RABGGTB, RAC1, RACGAP1, RACK1, RAD1, RAD17, RAD23A, RAD23B, RAD50,
RAD51, RAD51AP1, RAD51B, RAD51C, RAD51D, RAD52, RAD54B, RAD54L, RAD9A, RAD9B, RADIL, RAET1G, RAET1L, RAF1, RAI1, RAI14, RALB, RALBP1, RALGAPA1, RALGAPA2, RALGDS, RALGPS1, RALY, RAMAC, RAMP1,
RAMP2, RAN, RANBP1, RANBP2, RANBP3, RANBP3L, RANGAP1, RAP1A, RAP1B, RAP1GAP, RAP2A, RAP2C, RAPGEF1, RAPGEF2, RAPGEF3, RAPGEF4, RAPH1, RARB, RARG, RARS1, RASA2, RASA3, RASAL1, RASAL2, RASD1,
RASGEF1A, RASGRF1, RASGRF2, RASGRP2, RASGRP3, RASL12, RASSF2, RASSF3, RASSF8, RAVER1, RAVER2, RB1CC1, RBBP4, RBBP5, RBBP6, RBBP7, RBBP8, RBCK1, RBFOX2, RBIS, RBKS, RBL2, RBM12, RBM12B, RBM14,
RBM15, RBM15B, RBM17, RBM18, RBM20, RBM22, RBM26, RBM27, RBM28, RBM3, RBM34, RBM38, RBM39, RBM4, RBM43, RBM45, RBM48, RBM4B, RBM5, RBM8A, RBMS1, RBMS2, RBP2, RBP7, RBSN,
RBX1, RC3H1, RCAN1, RCAN2, RCBTB1, RCBTB2, RCC1, RCCD1, RCE1, RCOR1, RCOR3, RDH10, RDH11, RDH13, RDH5, RDM1, RDX, RECQL4, RECQL5, REEP3, REEP4, REEP5, REEP6, REG4, REL,
RELA, RELL2, RELT, REM1, RENBP, REPIN1, REPS1, REPS2, RER1, RERE, RERG, RERGL, RESF1, REST, RETREG1, RETREG2, RETREG3, RETSAT, REV1, REV3L, REXO4, RFC2, RFC4, RFESD, RFFL,
RFK, RFLNA, RFNG, RFPL2, RFT1, RFTN1, RFX2, RFX5, RFXAP, RGL1, RGL2, RGMA, RGMB, RGS12, RGS16, RGS19, RGS2, RGS20, RGS22, RGS4, RGS5, RGS6, RGS9BP, RHBDD3, RHBDF1,
RHBDF2, RHCE, RHEB, RHEBL1, RHEX, RHNO1, RHOA, RHOB, RHOBTB1, RHOBTB2, RHOC, RHOD, RHOF, RHOG, RHOJ, RHOQ, RHOT1, RHOT2, RHPN1, RIBC1, RIBC2, RIC8B, RICTOR, RIDA, RIGI,
RIIAD1, RILP, RIMKLB, RIMOC1, RIMS1, RINT1, RIOK1, RIOK3, RIOX1, RIPK1, RIPK2, RIPOR3, RLF, RMC1, RMDN2, RMDN3, RMI1, RMI2, RMND1, RMND5A, RMND5B, RNASE11, RNASE4, RNASEH1, RNASEH2A,
RNASEH2C, RNASEK-C17orf49, RNASET2, RND3, RNF10, RNF103, RNF11, RNF111, RNF114, RNF115, RNF121, RNF123, RNF126, RNF13, RNF135, RNF138, RNF14, RNF141, RNF144B, RNF145, RNF149, RNF166, RNF167, RNF168, RNF169,
RNF181, RNF182, RNF19A, RNF19B, RNF20, RNF207, RNF212, RNF213, RNF214, RNF215, RNF216, RNF217, RNF220, RNF222, RNF227, RNF24, RNF26, RNF31, RNF32, RNF34, RNF40, RNF43, RNF44, RNF5, RNF7,
RNF8, RNFT1, RNMT, RNPC3, RNPEP, RNPS1, RO60, ROCK1, ROCK2, ROGDI, ROM1, ROMO1, ROPN1L, ROR2, RORC, RP1, RP9, RPA2, RPA3, RPAIN, RPAP1, RPAP2, RPAP3, RPGR, RPGRIP1L,
RPH3AL, RPIA, RPL10A, RPL11, RPL12, RPL13A, RPL14, RPL15, RPL17, RPL17-C18orf32, RPL18, RPL21, RPL22, RPL22L1, RPL23, RPL23A, RPL27, RPL27A, RPL3, RPL32, RPL35, RPL35A, RPL36, RPL36AL, RPL37,
RPL38, RPL39L, RPL41, RPL5, RPL6, RPL7, RPL7A, RPL7L1, RPL8, RPL9, RPLP1, RPLP2, RPN1, RPN2, RPP14, RPP21, RPP25L, RPP40, RPRD1B, RPRD2, RPRM, RPS10, RPS10-NUDT3, RPS12, RPS13,
RPS14, RPS15, RPS15A, RPS16, RPS17, RPS18, RPS19, RPS19BP1, RPS2, RPS20, RPS24, RPS27, RPS27A, RPS29, RPS3, RPS6KA1, RPS6KA2, RPS6KA3, RPS6KA4, RPS6KB1, RPS6KB2, RPS6KL1, RPS7, RPS9, RPTOR,
RPUSD1, RPUSD2, RPUSD3, RPUSD4, RRAGA, RRAGB, RRAGC, RRAS2, RRBP1, RRM2, RRM2B, RRP1, RRP12, RRP15, RRP7A, RRP8, RRP9, RRS1, RSAD1, RSBN1, RSF1, RSL1D1, RSL24D1, RSPO1, RSPRY1,
RSRC1, RSRC2, RSRP1, RTCB, RTEL1, RTEL1-TNFRSF6B, RTF1, RTL10, RTL6, RTL8A, RTL9, RTN3, RTN4, RTN4R, RTP2, RTRAF, RUBCN, RUFY3, RUMY1, RUMY2, RUNX1, RUNX1T1, RUNX2, RUSC1, RUSC2,
RUVBL1, RUVBL2, RWDD1, RWDD3, RXFP4, RXYLT1, RYBP, RYK, RYR2, RYR3, S100A1, S100A10, S100A11, S100A13, S100A14, S100A16, S100A2, S100A3, S100A4, S100A6, SAC3D1, SACK1A, SACK1D, SACK1F, SACK1G,
SACK1H, SACM1L, SACS, SAE1, SAFB, SAFB2, SALL4, SAMD10, SAMD11, SAMD12, SAMD14, SAMD4A, SAMD4B, SAMD7, SAMD8, SAMD9, SAMD9L, SAMHD1, SAMM50, SAMSN1, SANBR, SAP130, SAP18, SAP30BP, SAP30L,
SAR1B, SARAF, SARS1, SARS2, SART1, SART3, SAT1, SAT2, SATB2, SAV1, SAXO1, SAXO5, SAYSD1, SBDS, SBF2, SBK1, SBNO1, SBNO2, SCAF1, SCAF11, SCAF4, SCAF8, SCAI, SCAMP1, SCAMP5,
SCAND1, SCAP, SCAPER, SCARA5, SCARB1, SCFD1, SCG2, SCG5, SCGB1D2, SCHIP1, SCIN, SCLT1, SCLY, SCMH1, SCML1, SCN1A, SCN4B, SCNM1, SCNN1A, SCNN1D, SCO1, SCP2, SCRIB, SCRN2, SCYL1,
SCYL2, SCYL3, SDC2, SDC4, SDCBP, SDCCAG8, SDE2, SDF2, SDF2L1, SDF4, SDHA, SDHAF1, SDHAF2, SDHAF4, SDHB, SDHC, SDK1, SDK2, SDR39U1, SDSL, SEC13, SEC14L1, SEC14L2, SEC14L5, SEC16A,
SEC16B, SEC22A, SEC22B, SEC23B, SEC24A, SEC24C, SEC24D, SEC31A, SEC61A1, SEC61A2, SEC61G, SEC62, SEC63, SECISBP2, SEH1L, SELENOF, SELENOH, SELENOI, SELENOM, SELENOP, SELENOS, SELENOV, SELL, SEMA3A, SEMA3C,
SEMA3G, SEMA4B, SEMA4C, SEMA5B, SEMA6D, SENP1, SENP2, SENP3, SENP5, SENP8, SEPHS1, SEPHS2, SEPSECS, SEPTIN1, SEPTIN10, SEPTIN11, SEPTIN12, SEPTIN3, SEPTIN5, SEPTIN7, SEPTIN8, SEPTIN9, SERF2, SERGEF, SERHL2,
SERINC2, SERINC3, SERINC4, SERINC5, SERP1, SERPINC1, SERPINE1, SERPINE2, SERPING1, SERPINI1, SERTAD1, SERTAD2, SERTAD3, SERTAD4, SESN1, SESN2, SESN3, SET, SETD1A, SETD3, SETD5, SETD7, SETD9, SETDB1, SETDB2,
SETX, SEZ6, SEZ6L2, SF1, SF3A1, SF3A2, SF3A3, SF3B1, SF3B2, SF3B4, SFI1, SFMBT1, SFN, SFPQ, SFR1, SFRP4, SFT2D3, SFXN2, SFXN3, SFXN5, SGCE, SGCZ, SGK1, SGK2, SGK3,
SGMS1, SGO1, SGO2, SGPL1, SGPP1, SGSM1, SGTA, SGTB, SH2B1, SH2B3, SH2D2A, SH2D3C, SH2D4A, SH2D5, SH2D6, SH2D7, SH3BGRL3, SH3BP1, SH3BP4, SH3BP5, SH3BP5L, SH3D19, SH3GL1, SH3GLB1, SH3GLB2,
SH3KBP1, SH3RF2, SH3TC1, SH3YL1, SHANK2, SHARPIN, SHB, SHBG, SHC1, SHC2, SHC4, SHD, SHISA5, SHKBP1, SHMT2, SHOC1, SHPK, SHQ1, SHROOM1, SHROOM3, SHTN1, SIAH1, SIAH2, SIK2, SIK3,
SIKE1, SIL1, SIN3A, SIN3B, SINHCAF, SIPA1, SIPA1L1, SIPA1L3, SIRAL1, SIRAL2, SIRT1, SIRT4, SIRT5, SIRT6, SIRT7, SIVA1, SIX1, SIX4, SIX5, SKI, SKIC2, SKIC3, SKIC8, SKIDA1, SKIL,
SKP1, SKP2, SLAIN2, SLAMF7, SLC10A6, SLC11A2, SLC12A1, SLC12A4, SLC12A6, SLC12A7, SLC12A8, SLC12A9, SLC16A1, SLC16A13, SLC16A3, SLC16A5, SLC16A6, SLC16A7, SLC17A5, SLC17A6, SLC17A8, SLC18B1, SLC19A2, SLC19A3, SLC1A3,
SLC1A4, SLC1A5, SLC1A6, SLC20A1, SLC20A2, SLC22A15, SLC22A16, SLC22A23, SLC22A31, SLC22A4, SLC24A1, SLC25A1, SLC25A10, SLC25A11, SLC25A12, SLC25A13, SLC25A15, SLC25A16, SLC25A17, SLC25A19, SLC25A20, SLC25A23, SLC25A24, SLC25A25, SLC25A26,
SLC25A27, SLC25A3, SLC25A32, SLC25A33, SLC25A36, SLC25A37, SLC25A39, SLC25A42, SLC25A44, SLC25A5, SLC25A6, SLC26A11, SLC26A6, SLC26A7, SLC27A1, SLC27A4, SLC27A5, SLC28A3, SLC2A1, SLC2A11, SLC2A13, SLC2A14, SLC2A3, SLC2A4, SLC2A4RG,
SLC2A7, SLC2A8, SLC2A9, SLC30A5, SLC30A6, SLC31A1, SLC33A1, SLC33A2, SLC35A2, SLC35A5, SLC35B1, SLC35B2, SLC35B4, SLC35C1, SLC35D2, SLC35E2B, SLC35E4, SLC35F2, SLC35F3, SLC35F5, SLC35G1, SLC35H1, SLC36A4, SLC37A3, SLC38A10,
SLC38A12, SLC38A2, SLC38A5, SLC38A9, SLC39A10, SLC39A11, SLC39A13, SLC39A14, SLC39A2, SLC39A3, SLC39A8, SLC41A1, SLC41A2, SLC41A3, SLC43A1, SLC44A1, SLC44A2, SLC45A2, SLC45A4, SLC46A1, SLC47A2, SLC48A1, SLC49A4, SLC4A2, SLC4A5,
SLC4A7, SLC50A1, SLC52A2, SLC52A3, SLC5A2, SLC5A6, SLC60A1, SLC60A2, SLC61A1, SLC67A1, SLC68A1, SLC6A15, SLC6A5, SLC6A6, SLC71A2, SLC7A2, SLC7A6, SLC7A6OS, SLC7A7, SLC7A8, SLC8B1, SLC9A1, SLC9A4, SLC9A6, SLC9A8,
SLC9A9, SLC9D1, SLCO2B1, SLCO3A1, SLCO4A1, SLF1, SLFN12, SLFN5, SLITRK6, SLMAP, SLN, SLPI, SLTM, SLU7, SLX4, SLX4IP, SLX9, SMAD1, SMAD3, SMAD5, SMAD6, SMAD7, SMAGP, SMAP2, SMARCA2,
SMARCA4, SMARCAL1, SMARCC2, SMARCD1, SMARCD2, SMARCD3, SMC1A, SMC1B, SMC2, SMC3, SMC4, SMC5, SMCHD1, SMCO2, SMCR8, SMG1, SMG6, SMG9, SMIM10, SMIM10L1, SMIM10L2A, SMIM10L2B, SMIM12, SMIM13, SMIM14,
SMIM20, SMIM29, SMIM5, SMIM7, SMIM8, SMOC1, SMOX, SMPD1, SMPD3, SMPD4, SMPDL3B, SMS, SMTN, SMUG1, SMURF1, SMURF2, SMYD2, SMYD3, SMYD5, SNAI1, SNAI2, SNAP23, SNAP25, SNAP29, SNAP47,
SNAP91, SNAPC1, SNAPC2, SNAPC4, SNAPC5, SNAPIN, SNCG, SND1, SNF8, SNN, SNORC, SNRK, SNRNP200, SNRNP25, SNRNP27, SNRNP35, SNRNP40, SNRNP70, SNRPA, SNRPA1, SNRPB, SNRPC, SNRPD1, SNRPD2, SNRPD3,
SNRPE, SNRPF, SNRPN, SNTA1, SNTB2, SNU13, SNUPN, SNURF, SNW1, SNX1, SNX10, SNX11, SNX12, SNX13, SNX14, SNX15, SNX16, SNX17, SNX18, SNX19, SNX2, SNX21, SNX24, SNX27, SNX29,
SNX3, SNX30, SNX6, SNX8, SNX9, SOAT1, SOCS1, SOCS3, SOCS4, SOCS5, SOCS7, SOD2, SORBS1, SORBS3, SORCS2, SORD, SOWAHC, SOX13, SOX15, SOX6, SOX7, SP1, SP140L, SP2, SP4,
SP6, SP7, SPACA5, SPACA6, SPAG1, SPAG17, SPAG4, SPAG5, SPAG7, SPAG9, SPANXB1, SPARCL1, SPAST, SPATA1, SPATA12, SPATA13, SPATA17, SPATA2, SPATA20, SPATA2L, SPATA31J1, SPATA4, SPATS2, SPATS2L, SPC24,
SPCS1, SPCS2, SPECC1, SPECC1L, SPEF1, SPEF2, SPEN, SPG11, SPG21, SPG7, SPHK1, SPHK2, SPIDR, SPIN1, SPIN2A, SPIN2B, SPIN3, SPIN4, SPINK13, SPIRE1, SPMIP11, SPMIP4, SPNS1, SPNS2, SPOCK1,
SPOCK2, SPON2, SPOP, SPOPL, SPOUT1, SPP1, SPPL3, SPR, SPRED2, SPRTN, SPRY1, SPRY2, SPRYD3, SPRYD4, SPSB2, SPSB3, SPTAN1, SPTBN4, SPTBN5, SPTLC1, SPTLC2, SPX, SQLE, SQSTM1, SRBD1,
SRC, SRCAP, SRD5A1, SRD5A3, SREBF1, SREBF2, SREK1, SREK1IP1, SRF, SRGAP2, SRGAP2C, SRGAP3, SRI, SRM, SRP14, SRP19, SRP54, SRP9, SRPK1, SRPK2, SRPRA, SRPX2, SRR, SRRM1, SRRM2,
SRRM3, SRRM5, SRRT, SRSF1, SRSF10, SRSF11, SRSF2, SRSF3, SRSF4, SRSF5, SRSF6, SRSF7, SRSF8, SRSF9, SRXN1, SSB, SSBP1, SSBP2, SSBP3, SSBP4, SSC5D, SSH2, SSH3, SSNA1, SSR1,
SSR2, SSR3, SSTR5, SSX2IP, ST13, ST18, ST20, ST3GAL2, ST6GALNAC1, ST6GALNAC2, ST6GALNAC4, ST6GALNAC6, ST7, ST7L, ST8SIA1, STAB1, STAG1, STAG2, STAG3, STAM, STAM2, STAMBP, STAP2, STARD10, STARD13,
STARD3, STARD3NL, STARD4, STARD7, STARD8, STARD9, STAT1, STAT2, STAT3, STAT4, STAU1, STAU2, STIL, STIM1, STIMATE, STIMATE-MUSTN1, STING1, STIP1, STK10, STK11, STK11IP, STK16, STK17A, STK24, STK26,
STK3, STK32C, STK38, STK38L, STK4, STK40, STKLD1, STMN1, STMN3, STMP1, STN1, STOML1, STON2, STOX2, STPG1, STRA6, STRADA, STRADB, STRAP, STRBP, STRC, STRIP1, STRN, STRN3, STT3B,
STUB1, STUM, STX10, STX12, STX16, STX16-NPEPL1, STX17, STX18, STX1A, STX2, STX3, STX4, STX5, STX6, STXBP1, STXBP2, STXBP3, STYX, STYXL1, SUB1, SUCLG1, SUCO, SUGCT, SUGP1, SUGP2,
SULF1, SULF2, SULT1A1, SULT1A2, SULT2B1, SULT6B1, SUMF2, SUMO2, SUMO3, SUN1, SUN3, SUOX, SUPT16H, SUPT3H, SUPT4H1, SUPT5H, SUPT6H, SUPV3L1, SUSD1, SUSD6, SUV39H1, SUV39H2, SV2B, SVBP, SVOPL,
SWAP70, SWT1, SYAP1, SYBU, SYCE2, SYCP2L, SYF2, SYMPK, SYN2, SYN3, SYNC, SYNCRIP, SYNE1, SYNE2, SYNGR3, SYNGR4, SYNJ1, SYNM, SYNRG, SYP, SYS1, SYS1-DBNDD2, SYT1, SYT11, SYT12,
SYT17, SYTL5, SYVN1, SZRD1, TAB1, TACC1, TACC2, TACC3, TACO1, TADA1, TADA2B, TADA3, TAF12, TAF13, TAF1B, TAF1C, TAF1D, TAF2, TAF4, TAF5L, TAF6L, TAF8, TAF9, TAFA2, TAGLN2,
TAMALIN, TANC1, TANGO2, TANGO6, TANK, TAOK2, TAP1, TAP2, TAPBP, TAPBPL, TAPT1, TARBP2, TARS1, TARS2, TARS3, TAS1R3, TAS2R14, TASOR, TASOR2, TASP1, TATDN1, TATDN2, TATDN3, TAX1BP1, TAX1BP3,
TBC1D1, TBC1D10A, TBC1D10B, TBC1D14, TBC1D16, TBC1D17, TBC1D20, TBC1D22A, TBC1D23, TBC1D24, TBC1D2B, TBC1D31, TBC1D4, TBC1D5, TBC1D7, TBC1D8, TBC1D8B, TBC1D9B, TBCA, TBCB, TBCC, TBCCD1, TBCD, TBK1, TBKBP1,
TBL1X, TBL1XR1, TBL2, TBPL1, TBPL2, TBX15, TBX6, TBXAS1, TCAP, TCEA1, TCEA2, TCEANC, TCEANC2, TCERG1, TCF12, TCF19, TCF25, TCF3, TCF7, TCF7L2, TCFL5, TCHP, TCN2, TCOF1, TCP11L2,
TCTA, TCTN3, TDG, TDO2, TDP2, TDRD10, TDRD12, TDRD7, TDRKH, TEAD1, TEAD2, TEAD4, TEC, TECPR1, TECPR2, TECR, TEDC1, TEDC2, TEF, TEFM, TEN1, TENM2, TENM4, TENT4B, TENT5A,
TENT5C, TEP1, TEPSIN, TERF1, TERF2, TERF2IP, TESK2, TESMIN, TEX10, TEX14, TEX15, TEX2, TEX22, TEX261, TEX264, TEX30, TEX50, TFAM, TFAP2A, TFAP2C, TFAP4, TFB1M, TFB2M, TFCP2, TFDP1,
TFDP2, TFE3, TFEB, TFEC, TFG, TFIP11, TFPI, TFPI2, TFPT, TFR2, TFRC, TGFB1I1, TGFB3, TGFBI, TGFBR1, TGFBR3, TGFBR3L, TGFBRAP1, TGIF1, TGIF2, TGM2, TGOLN2, TGS1, THADA, THAP1,
THAP10, THAP11, THAP12, THAP2, THAP7, THAP8, THBS1, THEM5, THEM6, THNSL1, THOC5, THOC6, THOP1, THRA, THRAP3, THSD4, THUMPD1, THUMPD3, TIA1, TIAL1, TIAM1, TIAM2, TICRR, TIGAR, TIGD1,
TIGD2, TIGD3, TIGD4, TIGD5, TIGD6, TIMCC, TIMELESS, TIMM10, TIMM13, TIMM17A, TIMM17B, TIMM21, TIMM22, TIMM29, TIMM44, TIMM50, TIMM9, TIMMDC1, TINF2, TIPARP, TIPE1, TIPIN, TIPRL, TIRAP, TJAP1,
TJP3, TK1, TK2, TKFC, TKT, TLCD1, TLCD2, TLCD3A, TLCD3B, TLCD5, TLDC2, TLE1, TLE2, TLE3, TLE4, TLE6, TLK2, TLL2, TLN1, TLN2, TLR4, TLR5, TM2D1, TM2D2, TM2D3,
TM4SF1, TM4SF18, TM4SF19, TM4SF4, TM7SF3, TM9SF1, TM9SF3, TM9SF4, TMA16, TMA7, TMBIM1, TMBIM4, TMBIM6, TMC1, TMC4, TMC6, TMC7, TMC8, TMCC1, TMCC2, TMCC3, TMCO1, TMCO6, TMED1, TMED10,
TMED2, TMED5, TMED9, TMEFF2, TMEM100, TMEM105, TMEM106C, TMEM109, TMEM11, TMEM116, TMEM117, TMEM120A, TMEM120B, TMEM121, TMEM126A, TMEM126B, TMEM127, TMEM129, TMEM131, TMEM131L, TMEM132A, TMEM134, TMEM135, TMEM138, TMEM139,
TMEM141, TMEM143, TMEM14B, TMEM14C, TMEM150A, TMEM154, TMEM156, TMEM158, TMEM160, TMEM161A, TMEM165, TMEM167A, TMEM167B, TMEM168, TMEM170A, TMEM175, TMEM178A, TMEM179B, TMEM18, TMEM182, TMEM183A, TMEM184B, TMEM185B, TMEM187, TMEM201,
TMEM205, TMEM208, TMEM212, TMEM214, TMEM218, TMEM219, TMEM222, TMEM223, TMEM230, TMEM231, TMEM234, TMEM245, TMEM248, TMEM256, TMEM256-PLSCR3, TMEM258, TMEM259, TMEM263, TMEM266, TMEM267, TMEM33, TMEM37, TMEM38A, TMEM38B, TMEM39A,
TMEM39B, TMEM41A, TMEM41B, TMEM42, TMEM44, TMEM45A, TMEM50A, TMEM50B, TMEM51, TMEM52, TMEM59, TMEM60, TMEM62, TMEM63A, TMEM63C, TMEM65, TMEM68, TMEM69, TMEM70, TMEM71, TMEM82, TMEM87B, TMEM91, TMEM94, TMEM97,
TMOD1, TMOD2, TMOD3, TMPO, TMPPE, TMPRSS3, TMPRSS9, TMSB10, TMSB4X, TMT1A, TMTC1, TMTC2, TMTC3, TMTC4, TMUB2, TMX2, TMX3, TMX4, TNC, TNFAIP1, TNFAIP3, TNFAIP8, TNFRSF10A, TNFRSF19, TNFRSF1A,
TNFRSF21, TNFSF10, TNFSF18, TNFSF9, TNIK, TNIP1, TNIP2, TNK1, TNK2, TNKS, TNKS2, TNNC2, TNNI3K, TNPO1, TNPO2, TNPO3, TNRC18, TNRC6A, TNRC6B, TNRC6C, TNS2, TNS3, TNS4, TOB1, TOB2,
TOE1, TOGARAM2, TOLLIP, TOM1, TOM1L2, TOMM20, TOMM20L, TOMM22, TOMM34, TOMM40, TOMM40L, TOMM6, TONSL, TOP1, TOP2A, TOP3A, TOP3B, TOP6BL, TOR1A, TOR1AIP1, TOR1AIP2, TOR1B, TOR2A, TOR3A, TOR4A,
TOX4, TP53, TP53BP1, TP53BP2, TP53I11, TP53I13, TP53INP2, TP53RK, TP63, TPCN1, TPCN2, TPD52, TPD52L2, TPI1, TPK1, TPM1, TPM3, TPM4, TPMT, TPR, TPRA1, TPRG1, TPRG1L, TPRN, TPST1,
TPST2, TPT1, TPTE, TPX2, TRA2A, TRA2B, TRABD, TRABD2A, TRABD2B, TRAC, TRADD, TRAF2, TRAF4, TRAF7, TRAFD1, TRAIP, TRAJ10, TRAJ11, TRAJ27, TRAJ7, TRAK1, TRAK2, TRAM1, TRANK1, TRAP1,
TRAPPC1, TRAPPC10, TRAPPC12, TRAPPC2, TRAPPC2B, TRAPPC2L, TRAPPC3, TRAPPC3L, TRAPPC5, TRAPPC9, TRAV10, TRAV13-1, TRAV13-2, TRAV16, TRAV18, TRAV26-1, TRAV30, TRAV34, TRAV39, TRAV40, TRAV41, TRAV5, TRAV8-2, TRAV8-3, TRAV8-4,
TRAV8-6, TRBV14, TREM1, TREX1, TRGV4, TRGV9, TRIAP1, TRIB1, TRIB3, TRIM15, TRIM2, TRIM21, TRIM24, TRIM27, TRIM28, TRIM29, TRIM3, TRIM33, TRIM34, TRIM35, TRIM36, TRIM37, TRIM39, TRIM41, TRIM44,
TRIM45, TRIM46, TRIM47, TRIM5, TRIM50, TRIM52, TRIM56, TRIM59, TRIM62, TRIM65, TRIM68, TRIM69, TRIM7, TRIO, TRIOBP, TRIP10, TRIP11, TRIP13, TRIP4, TRIP6, TRIR, TRMO, TRMT1, TRMT10C, TRMT112,
TRMT1L, TRMT2A, TRMT44, TRMT6, TRMT61A, TRNAU1AP, TROAP, TRPC1, TRPC4, TRPC4AP, TRPM7, TRPT1, TRPV2, TRPV3, TSACC, TSC1, TSC22D1, TSC22D2, TSC22D3, TSC22D4, TSEN15, TSEN2, TSEN34, TSEN54, TSFM,
TSGA10, TSHR, TSKU, TSLIG1, TSLIG2, TSLIG3A, TSLIG3B, TSLIG3C, TSN, TSNARE1, TSNAX, TSNAX-DISC1, TSPAN1, TSPAN10, TSPAN13, TSPAN14, TSPAN17, TSPAN19, TSPAN3, TSPAN31, TSPAN32, TSPAN8, TSPEAR, TSPO, TSPYL2,
TSR2, TSR3, TSSC4, TSSK3, TSSK6, TST, TSTD2, TSTD3P, TTBK2, TTC13, TTC14, TTC16, TTC19, TTC23, TTC23L, TTC24, TTC28, TTC3, TTC31, TTC32, TTC33, TTC39A, TTC39B, TTC39C, TTC4,
TTC5, TTC7A, TTC7B, TTC8, TTC9C, TTF2, TTI1, TTI2, TTL, TTLL1, TTLL12, TTLL13, TTLL3, TTLL5, TTLL6, TTLL8, TTYH1, TUBA1A, TUBA1B, TUBA1C, TUBAL3, TUBB, TUBB2A, TUBB3, TUBB4B,
TUBB6, TUBD1, TUBE1, TUBG1, TUBG2, TUBGCP2, TUBGCP3, TUBGCP4, TUFM, TUFT1, TULP3, TUSC2, TUSC3, TUT1, TUT4, TUT7, TVP23A, TVP23B, TWF1, TWF2, TWSG1, TXK, TXLNA, TXLNB, TXLNG,
TXN, TXNDC11, TXNDC15, TXNDC17, TXNDC5, TXNDC8, TXNDC9, TXNIP, TXNL4B, TXNRD1, TXNRD2, TXNRD3, TYK2, TYRP1, TYSND1, TYW1, TYW1B, TYW2, U2AF2, U2SURP, UACA, UAP1, UBA1, UBA52, UBAC1,
UBAC2, UBALD2, UBAP2, UBAP2L, UBASH3B, UBC, UBE2C, UBE2D1, UBE2D2, UBE2D3, UBE2D4, UBE2E2, UBE2G1, UBE2G2, UBE2I, UBE2J2, UBE2L3, UBE2L6, UBE2M, UBE2N, UBE2Q1, UBE2S, UBE2T, UBE2V1, UBE2V2,
UBE2W, UBE2Z, UBE3A, UBE3B, UBE3C, UBE4A, UBE4B, UBFD1, UBIAD1, UBL4A, UBL5, UBL7, UBN1, UBP1, UBQLN2, UBQLN4, UBR1, UBR2, UBR5, UBTD1, UBTF, UBXN1, UBXN11, UBXN2A, UBXN4,
UBXN7, UBXN8, UCHL3, UCHL5, UCK1, UCK2, UCP2, UEVLD, UFD1, UFM1, UFSP2, UGCG, UGDH, UGGT1, UGT1A6, UIMC1, ULBP3, ULK1, ULK3, ULK4, UMAD1, UMODL1, UNC119, UNC13A, UNC13B,
UNC13D, UNC45A, UNC5B, UNC79, UNC93B1, UNK, UNKL, UPF1, UPF3A, UPK3A, UPK3B, UPK3BL1, UPP1, UPP2, UQCC2, UQCC3, UQCC4, UQCC5, UQCC6, UQCR10, UQCR11, UQCRC1, UQCRC2, UQCRFS1, UQCRH,
URB1, URB2, URGCP, URI1, URM1, USB1, USF1, USF2, USH1C, USHBP1, USP10, USP11, USP12, USP13, USP15, USP19, USP2, USP20, USP21, USP22, USP28, USP3, USP31, USP32, USP33,
USP34, USP35, USP36, USP38, USP39, USP4, USP40, USP42, USP43, USP45, USP47, USP48, USP5, USP54, USP7, USP8, USP9X, USPL1, UTP11, UTP15, UTP18, UTP23, UTP25, UTP3, UTP6,
UTS2B, UXS1, VAC14, VAMP1, VAMP3, VANGL1, VAPA, VARS2, VASH2, VASN, VASP, VAV1, VAV3, VBP1, VCF1, VCF2, VCL, VCP, VCPIP1, VCPKMT, VDAC1, VDAC3, VDR, VEGFA, VEGFB,
VEGFD, VEPH1, VEZF1, VGF, VGLL4, VHL, VIP, VIPAS39, VKORC1, VKORC1L1, VMA12, VMA21, VMA22, VMP1, VNN3P, VOPP1, VPS11, VPS13A, VPS13B, VPS13C, VPS13D, VPS18, VPS26A, VPS26C, VPS28,
VPS29, VPS33A, VPS35, VPS35L, VPS36, VPS37A, VPS37B, VPS37C, VPS37D, VPS41, VPS45, VPS4A, VPS51, VPS52, VPS53, VPS72, VPS9D1, VRK1, VRK2, VRK3, VSIG10, VSIG10L, VSIG8, VSIR, VSTM2L,
VTA1, VTCN1, VWA3B, VWA5B2, VWA7, VWA8, VWC2L, VXN, WAPL, WARS1, WARS2, WAS, WASHC2A, WASHC4, WASHC5, WASL, WBP1, WBP2, WDCP, WDFY2, WDHD1, WDPCP, WDR1, WDR11, WDR13,
WDR19, WDR20, WDR24, WDR25, WDR3, WDR31, WDR35, WDR36, WDR37, WDR38, WDR4, WDR41, WDR43, WDR45B, WDR46, WDR47, WDR5, WDR53, WDR55, WDR59, WDR5B, WDR6, WDR62, WDR70, WDR73,
WDR74, WDR81, WDR82, WDR83, WDR83OS, WDR90, WDR91, WDSUB1, WDTC1, WEE1, WFDC3, WFS1, WHAMM, WHR1, WIPF2, WIPI1, WIPI2, WIZ, WNK1, WNK2, WNT1, WNT10A, WNT11, WNT2B, WNT5A,
WNT5B, WNT7B, WRAP53, WRN, WRNIP1, WSB1, WSB2, WSCD1, WT1, WTAP, WWC1, WWC2, WWC3, WWP1, WWTR1, XAB2, XBP1, XIAP, XPA, XPNPEP1, XPO1, XPO5, XPO6, XPO7, XPOT,
XPR1, XRCC2, XRCC3, XRCC5, XRN1, XRRA1, XXYLT1, YAF2, YAP1, YARS2, YBEY, YBX2, YBX3, YDJC, YIF1A, YIF1B, YIPF1, YIPF2, YIPF5, YIPF7, YJU2, YJU2B, YKT6, YLPM1, YOD1,
YPEL1, YPEL3, YPEL4, YTHDF1, YTHDF2, YTHDF3, YWHAB, YWHAE, YWHAG, YWHAH, YWHAQ, YWHAZ, YY1, ZACN, ZBED3, ZBED5, ZBED6, ZBED8, ZBED8L, ZBTB11, ZBTB12, ZBTB14, ZBTB18, ZBTB20, ZBTB3,
ZBTB33, ZBTB34, ZBTB35, ZBTB37, ZBTB38, ZBTB39, ZBTB4, ZBTB45, ZBTB47, ZBTB7A, ZBTB7B, ZBTB8A, ZBTB9, ZC2HC1A, ZC2HC1C, ZC3H11A, ZC3H12A, ZC3H15, ZC3H18, ZC3H3, ZC3H6, ZC3H7A, ZC3H7B, ZC3H8, ZCCHC17,
ZCCHC24, ZCCHC4, ZCCHC7, ZCWPW1, ZDHHC11, ZDHHC12, ZDHHC13, ZDHHC17, ZDHHC18, ZDHHC20, ZDHHC24, ZDHHC4, ZDHHC5, ZDHHC7, ZDHHC8, ZEB2, ZER1, ZFAND1, ZFAND2A, ZFAND2B, ZFAND4, ZFAND5, ZFAND6, ZFAT, ZFHX3,
ZFP1, ZFP36, ZFP36L1, ZFP36L2, ZFP41, ZFP42, ZFP62, ZFP64, ZFP69B, ZFP91, ZFP91-CNTF, ZFPL1, ZFPM1, ZFR, ZFTRAF1, ZFX, ZFYVE1, ZFYVE16, ZFYVE19, ZFYVE21, ZFYVE26, ZFYVE27, ZFYVE9, ZGPAT, ZGRF1,
ZHX3, ZIC3, ZKSCAN1, ZKSCAN4, ZKSCAN5, ZKSCAN8, ZMAT5, ZMIZ1, ZMIZ2, ZMPSTE24, ZMYM1, ZMYM2, ZMYM3, ZMYM4, ZMYM5, ZMYND19, ZMYND8, ZNF101, ZNF106, ZNF107, ZNF112, ZNF114, ZNF117, ZNF12, ZNF121,
ZNF124, ZNF133, ZNF138, ZNF14, ZNF146, ZNF148, ZNF155, ZNF165, ZNF169, ZNF174, ZNF18, ZNF181, ZNF182, ZNF184, ZNF189, ZNF19, ZNF195, ZNF197, ZNF2, ZNF200, ZNF212, ZNF213, ZNF217, ZNF219, ZNF221,
ZNF223, ZNF224, ZNF226, ZNF227, ZNF23, ZNF232, ZNF234, ZNF239, ZNF248, ZNF25, ZNF250, ZNF251, ZNF254, ZNF260, ZNF263, ZNF266, ZNF267, ZNF273, ZNF276, ZNF277, ZNF281, ZNF286A, ZNF292, ZNF296, ZNF30,
ZNF302, ZNF311, ZNF317, ZNF322, ZNF324, ZNF324B, ZNF326, ZNF333, ZNF335, ZNF337, ZNF33A, ZNF33B, ZNF34, ZNF341, ZNF354A, ZNF358, ZNF367, ZNF37A, ZNF383, ZNF384, ZNF385A, ZNF385B, ZNF394, ZNF395, ZNF397,
ZNF398, ZNF41, ZNF410, ZNF414, ZNF416, ZNF420, ZNF425, ZNF426, ZNF428, ZNF430, ZNF431, ZNF432, ZNF436, ZNF440, ZNF445, ZNF446, ZNF45, ZNF451, ZNF460, ZNF473, ZNF474, ZNF48, ZNF483, ZNF484, ZNF487,
ZNF488, ZNF490, ZNF491, ZNF510, ZNF511, ZNF511-PRAP1, ZNF513, ZNF514, ZNF517, ZNF518A, ZNF519, ZNF524, ZNF526, ZNF527, ZNF543, ZNF546, ZNF547, ZNF548, ZNF555, ZNF558, ZNF562, ZNF564, ZNF565, ZNF573, ZNF575,
ZNF576, ZNF579, ZNF584, ZNF589, ZNF592, ZNF594, ZNF596, ZNF598, ZNF607, ZNF608, ZNF609, ZNF613, ZNF614, ZNF621, ZNF623, ZNF624, ZNF627, ZNF628, ZNF629, ZNF638, ZNF639, ZNF644, ZNF646, ZNF652, ZNF654,
ZNF655, ZNF664, ZNF667, ZNF668, ZNF669, ZNF672, ZNF675, ZNF680, ZNF687, ZNF688, ZNF689, ZNF691, ZNF692, ZNF696, ZNF697, ZNF699, ZNF7, ZNF70, ZNF700, ZNF701, ZNF703, ZNF704, ZNF705A, ZNF706, ZNF707,
ZNF708, ZNF709, ZNF713, ZNF714, ZNF721, ZNF736, ZNF737, ZNF74, ZNF740, ZNF746, ZNF747, ZNF749, ZNF76, ZNF764, ZNF768, ZNF770, ZNF771, ZNF774, ZNF775, ZNF780A, ZNF780B, ZNF782, ZNF785, ZNF786, ZNF788P,
ZNF789, ZNF791, ZNF800, ZNF808, ZNF814, ZNF821, ZNF837, ZNF839, ZNF84, ZNF843, ZNF850, ZNF860, ZNF91, ZNF92, ZNFX1, ZNHIT1, ZNHIT2, ZNHIT6, ZNRD2, ZNRF2, ZNRF3, ZSCAN2, ZSCAN25, ZSCAN26, ZSCAN29,
ZSCAN30, ZSCAN31, ZSCAN32, ZSCAN5A, ZSCAN9, ZSWIM1, ZSWIM3, ZSWIM7, ZSWIM8, ZXDA, ZXDB, ZXDC, ZYG11A, ZYG11B, ZZZ3
